# EMC4

Organism: Homo sapiens
Source: miEAA, NPInter mature

microRNAs (40):
hsa-miR-1224-3p, hsa-miR-130a-3p, hsa-miR-154-3p, hsa-miR-196b-3p, hsa-miR-28-3p, hsa-miR-302a-3p, hsa-miR-302b-3p, hsa-miR-302d-3p, hsa-miR-302e, hsa-miR-3064-3p, hsa-miR-30a-3p, hsa-miR-30b-3p, hsa-miR-30c-1-3p, hsa-miR-30d-3p, hsa-miR-30e-3p, hsa-miR-3139, hsa-miR-3184-3p, hsa-miR-329-3p, hsa-miR-338-3p, hsa-miR-362-5p, hsa-miR-372-3p, hsa-miR-373-3p, hsa-miR-376a-3p, hsa-miR-376b-3p, hsa-miR-423-5p,
hsa-miR-485-3p, hsa-miR-487a-3p, hsa-miR-493-5p, hsa-miR-501-3p, hsa-miR-502-5p, hsa-miR-503-3p, hsa-miR-520a-5p, hsa-miR-520b-3p, hsa-miR-520c-3p, hsa-miR-520d-5p, hsa-miR-520e-3p, hsa-miR-539-3p, hsa-miR-6504-3p, hsa-miR-7-2-3p, hsa-miR-708-3p
